# amino-acid racemase activity

Organism: Escherichia coli K-12
Source: Gene Ontology annotations
Aspect: molecular function
Evidence codes: IBA biological aspect of ancestor; IDA direct assay; IEA electronic annotation

Catalysis of the reaction: an L-amino acid = a D-amino acid.

Genes annotated directly (2):
- murI (glutamate racemase): enables, IEA
- ygeA (amino acid racemase YgeA): enables, IDA PMID:28894939; IEA; IBA

Further genes annotated to more specific terms (4):
- alr (alanine racemase 1)
- dadX (alanine racemase 2)
- dapF (diaminopimelate epimerase)
- metC (cystathionine beta-lyase/L-cysteine desulfhydrase/alanine racemase)

Identifier: GO:0047661
Parent terms: is a racemase and epimerase activity, acting on amino acids and derivatives
Child terms with annotated genes: alanine racemase activity (3); diaminopimelate epimerase activity (1); glutamate racemase activity (1)
